Organism: Bos taurus
Source: Gene Ontology annotations
Aspect: biological process
Evidence codes: IBA biological aspect of ancestor; IEA electronic annotation

Genes annotated directly (4):
- FCGR2A (Fc fragment of IgG receptor IIa): involved in, IBA
- FCGR1A (Fc gamma receptor Ia): involved in, IEA
- FCGR2B (Fc gamma receptor IIb): involved in, IBA
- FCGR3A (Fc fragment of IgG, low affinity IIIa, receptor (CD16a)): involved in, IBA

GO term: antibody-dependent cellular cytotoxicity
Cytolysis of target cells by natural killer cells, eosinophils, neutrophils, monocytes, or macrophages following engagement of antibodies bound to the target cells by Fc receptors on the effector cells.
Identifier: GO:0001788
Synonyms: ADCC; antibody dependent cell death; antibody dependent cell killing; antibody-dependent cell death; antibody-dependent cell killing; type VI hypersensitivity
Parent terms: is a type IIa hypersensitivity; is a leukocyte mediated cytotoxicity
